# phospholipase C-activating angiotensin-activated signaling pathway

Organism: Sus scrofa
Source: Gene Ontology annotations
Aspect: biological process
Evidence codes: IEA electronic annotation

A phospholipase C-activating G protein-coupled receptor signaling pathway initiated by angiotensin binding to its receptor on the surface of a target cell, and ending with the regulation of a downstream cellular process, e.g. transcription.

Genes annotated directly (2):
- AGTR1 (angiotensin II receptor type 1): involved in, IEA
- MAS1 (MAS1 proto-oncogene, G protein-coupled receptor): involved in, IEA

Identifier: GO:0086097
Synonyms: angiotensin-mediated signaling pathway via activation of phospholipase C; Gq-coupled angiotensin receptor signaling pathway; phospholipase C-activating angiotensin receptor signaling pathway; PLC-activating angiotensin receptor signaling pathway
Parent terms: is a phospholipase C-activating G protein-coupled receptor signaling pathway; is a angiotensin-activated signaling pathway
